Unilateral primary pulmonary dysgenesis
Homo sapiens, Human Phenotype Ontology gene annotations

Identifier: HP:0006549
Synonyms: Primary pulmonary dysgenesis, unilateral
Parent terms: is a Abnormal lung development

Genes with this phenotype in their diseases (5):
- DGCR6 (DiGeorge syndrome critical region gene 6): velocardiofacial syndrome (OMIM:192430)
- DGCR8 (DGCR8 microprocessor complex subunit): velocardiofacial syndrome (OMIM:192430)
- ESS2 (ess-2 spliceosome associated protein): velocardiofacial syndrome (OMIM:192430)
- DGCR2 (DiGeorge syndrome critical region gene 2): velocardiofacial syndrome (OMIM:192430)
- TBX1 (T-box transcription factor 1): velocardiofacial syndrome (OMIM:192430)
